Organism: Mus musculus
Source: miEAA, GO Annotations indirect mature

microRNAs (2):
mmu-miR-335-3p mmu-miR-541-5p

microRNA set: cell adhesion involved in heart morphogenesis (GO:0061343)
